# renal artery obstruction

Organism: Saccharomyces cerevisiae S288C
Source: Alliance of Genome Resources disease annotations
Evidence codes: IEA electronic annotation

Narrowing or occlusion of the RENAL ARTERY or arteries. It is due usually to ATHEROSCLEROSIS; FIBROMUSCULAR DYSPLASIA; THROMBOSIS; EMBOLISM, or external pressure. The reduced renal perfusion can lead to renovascular hypertension (HYPERTENSION, RENOVASCULAR).

Associated genes (1):
- SOD1 (superoxide dismutase SOD1): marker via orthology, IEA based on Sod1 (Rno)

Identifier: DOID:2972
Synonyms: Renal Artery Obstructions; Renal Artery Stenoses; Renal Artery Stenosis
Parent terms: is a renal artery disease; is a kidney disease; is a Arterial Occlusive Diseases
